# interventricular septum

Organism: Mus musculus
Source: Alliance of Genome Resources curated wild-type expression
Aspect: anatomical structure

Genes expressed here (76):
- Vcan (versican): (TS20, RNA in situ) PMID:9734475; (TS21, RNA in situ) PMID:9734475; 1 more
- Atp2a2 (ATPase, Ca++ transporting, cardiac muscle, slow twitch 2): (TS23, RNA in situ) PMID:10926765; (TS25, RNA in situ) PMID:10926765
- Gtf2ird1 (general transcription factor II I repeat domain-containing 1): (TS21, immunohistochemistry) PMID:12971990
- Rab39b (RAB39B, member RAS oncogene family): (TS20, RNA in situ) PMID:22242143
- Grb10 (growth factor receptor bound protein 10): (TS26, knock-in reporter) PMID:34239874
- Sh3bgr (SH3-binding domain glutamic acid-rich protein): (TS21, RNA in situ) PMID:10640719
- Gata6 (GATA binding protein 6): (TS23, immunohistochemistry) PMID:14516673; (TS20, RNA in situ) PMID:10608869
- Irx5 (Iroquois homeobox 5): (TS22, immunohistochemistry) PMID:16239150; (TS28, immunohistochemistry) PMID:16239150; 1 more
- Myl7 (myosin, light polypeptide 7, regulatory): (TS23, immunohistochemistry) PMID:26822476
- Serpinb9b (serine (or cysteine) peptidase inhibitor, clade B, member 9b): (TS25, RNA in situ) PMID:22242143; (TS20, RNA in situ) PMID:22242143
- Ddc (dopa decarboxylase): (TS26, immunohistochemistry) PMID:34239874; (TS23, immunohistochemistry) PMID:34239874
- Tbx5 (T-box 5): (TS23, immunohistochemistry) PMID:28164238; (TS21, RNA in situ) PMID:10373308
- Tmsb4x (thymosin, beta 4, X chromosome): (TS20, RNA in situ) PMID:15565145; (TS19, immunohistochemistry) PMID:15565145
- Klf13 (Kruppel-like transcription factor 13): (TS28, immunohistochemistry) PMID:17053787; (TS23, immunohistochemistry) PMID:28164238
- Gja1 (gap junction protein, alpha 1): (TS21, immunohistochemistry) PMID:9285645; (TS20, immunohistochemistry) PMID:9285645; 2 more
- Lbh (limb-bud and heart): (TS20, RNA in situ) PMID:11336496
- Tpm1 (tropomyosin 1, alpha): (TS22, immunohistochemistry) PMID:33968922
- Pcna (proliferating cell nuclear antigen): (TS21, immunohistochemistry) PMID:17822691
- Itga6 (integrin alpha 6): (TS21, immunohistochemistry) PMID:9019241
- Crip2 (cysteine rich protein 2): (TS21, immunohistochemistry) PMID:21601656
- Col2a1 (collagen, type II, alpha 1): (TS27, immunohistochemistry) PMID:15162503; (TS20, immunohistochemistry) PMID:12883905
- Dchs1 (dachsous cadherin related 1): (TS27, knock-in reporter) PMID:40497950; (TS26, knock-in reporter) PMID:40497950
- Atp1a3 (ATPase, Na+/K+ transporting, alpha 3 polypeptide): (TS26, immunohistochemistry) PMID:19376779
- Gadd45a (growth arrest and DNA-damage-inducible 45 alpha): (TS20, RNA in situ) PMID:22242143
- Ca2 (carbonic anhydrase 2): (TS25, immunohistochemistry) PMID:9084825; (TS26, immunohistochemistry) PMID:9084825
- Wt1 (WT1 transcription factor): (TS20, immunohistochemistry) PMID:21871065; (TS19, RNA in situ) PMID:22546693; 3 more
- Casp3 (caspase 3): (TS22, immunohistochemistry) PMID:37067297
- Cdk13 (cyclin dependent kinase 13): (TS23, knock-in reporter) PMID:39556044
- Ccn2 (cellular communication network factor 2): (TS20, RNA in situ) PMID:12712324
- Gja5 (gap junction protein, alpha 5): (TS28, immunohistochemistry) PMID:19726871; (TS25, RNA in situ) PMID:10926765; 1 more
- Lrrc10 (leucine rich repeat containing 10): (TS20, RNA in situ) PMID:17626279
- Kcnk3 (potassium channel, subfamily K, member 3): (TS21, immunohistochemistry) PMID:16145663
- Vegfa (vascular endothelial growth factor A): (TS22, knock-in reporter) PMID:10433823; (TS20, knock-in reporter) PMID:10952892
- Nfatc1 (nuclear factor of activated T cells, cytoplasmic, calcineurin dependent 1): (TS19, RNA in situ) PMID:9515963
- Pitx2 (paired-like homeodomain transcription factor 2): (TS27, immunohistochemistry) PMID:25896281; (TS19, immunohistochemistry) PMID:25896281; 3 more
- Sema3c (sema domain, immunoglobulin domain (Ig), short basic domain, secreted, (semaphorin) 3C): (TS20, RNA in situ) PMID:22242143; (TS25, RNA in situ) PMID:22242143
- Mid2 (midline 2): (TS22, RNA in situ) PMID:10400986
- Nkx2-5 (NK2 homeobox 5): (TS21, immunohistochemistry) PMID:17441204; (TS22, immunohistochemistry) PMID:21871065; 3 more
- Mki67 (antigen identified by monoclonal antibody Ki 67): (TS22, immunohistochemistry) PMID:33968922
- Hey2 (hairy/enhancer-of-split related with YRPW motif 2): (TS19, RNA in situ) PMID:32035085; (TS20, immunohistochemistry) PMID:37042466; 1 more
- Sall4 (spalt like transcription factor 4): (TS19, knock-in reporter) PMID:16790473
- Scn1b (sodium channel, voltage-gated, type I, beta): (TS19, immunohistochemistry) PMID:15721864; (TS20, immunohistochemistry) PMID:15721864; 1 more
- Tnc (tenascin C): (TS27, immunohistochemistry) PMID:15162503
- Dmd (dystrophin, muscular dystrophy): (TS22, knock-in reporter) PMID:9626497
- Dpf3 (double PHD fingers 3): (TS19, RNA in situ) PMID:18765789
- Ctf1 (cardiotrophin 1): (TS23, immunohistochemistry) PMID:8625793
- Ets1 (Ets proto-oncogene 1, transcription factor): (TS21, RNA in situ) PMID:19942620
- Slc8a1 (solute carrier family 8 (sodium/calcium exchanger), member 1): (TS22, knock-in reporter) PMID:11344090
- Vim (vimentin): (TS26, immunohistochemistry) PMID:24860998
- Postn (periostin, osteoblast specific factor): (TS21, immunohistochemistry) PMID:18313657; (TS24, immunohistochemistry) PMID:18313657
- Grk2 (G protein-coupled receptor kinase 2): (TS23, RNA in situ) PMID:11044616; (TS22, RNA in situ) PMID:11044616
- Gjc1 (gap junction protein, gamma 1): (TS28, immunohistochemistry) PMID:10381888
- Ror1 (receptor tyrosine kinase-like orphan receptor 1): (TS21, RNA in situ) PMID:11429290
- Pdlim7 (PDZ and LIM domain 7): (TS21, knock-in reporter) PMID:24278323; (TS19, knock-in reporter) PMID:24278323
- Irx3 (Iroquois related homeobox 3): (TS19, RNA in situ) PMID:10926765
- Ntn1 (netrin 1): (TS21, RNA in situ) PMID:40578544; (TS19, RNA in situ) PMID:40578544; 2 more
- Arf6 (ARF GTPase 6): (TS27, RNA in situ) PMID:21069828; (TS23, RNA in situ) PMID:21069828
- Hand1 (heart and neural crest derivatives expressed 1): (TS28, knock-in reporter) PMID:31366290
- Tubb3 (tubulin, beta 3 class III): (TS20, RNA in situ) PMID:22242143
- Tnnt2 (troponin T2, cardiac): (TS22, immunohistochemistry) PMID:33968922; (TS26, immunohistochemistry) PMID:24860998
- Adamts6 (ADAM metallopeptidase with thrombospondin type 1 motif 6): (TS26, RNA in situ) PMID:41399538
- Kdr (kinase insert domain protein receptor): (TS25, immunohistochemistry) PMID:18213589
- Ror2 (receptor tyrosine kinase-like orphan receptor 2): (TS21, RNA in situ) PMID:11429290
- Mtus2 (microtubule associated tumor suppressor candidate 2): (TS23, RNA in situ) PMID:21267068
- Irx1 (Iroquois homeobox 1): (TS25, RNA in situ) PMID:10926765; (TS23, RNA in situ) PMID:10926765; 2 more
- Irx2 (Iroquois homeobox 2): (TS19, RNA in situ) PMID:10926765; (TS20, RNA in situ) PMID:11520674; 2 more
- Snrk (SNF related kinase): (TS20, RNA in situ) PMID:12234663; (TS22, RNA in situ) PMID:12234663
- Tbx18 (T-box18): (TS24, RNA in situ) PMID:19369973; (TS19, RT-PCR) PMID:19369973; 9 more
- Kcnd2 (potassium voltage-gated channel, Shal-related family, member 2): (TS28, immunohistochemistry) PMID:16239150
- Rnf4 (ring finger protein 4): (TS23, knock-in reporter) PMID:20696907
- Matr3 (matrin 3): (TS27, knock-in reporter) PMID:25574029; (TS27, immunohistochemistry) PMID:25574029
- Adam17 (a disintegrin and metallopeptidase domain 17): (TS24, immunohistochemistry) PMID:14499647
- H2ax (H2A.X variant histone): (TS22, immunohistochemistry) PMID:37067297
- Kcne1 (potassium voltage-gated channel, Isk-related subfamily, member 1): (TS19, knock-in reporter) PMID:12741710; (TS21, knock-in reporter) PMID:12741710; 1 more
- Nppa (natriuretic peptide type A): (TS25, RNA in situ) PMID:10926765
- Vcam1 (vascular cell adhesion molecule 1): (TS21, immunohistochemistry) PMID:7526952

Further genes annotated to more specific terms (23):
Naca, Ppp2r5c, Pdha1, Hcn4, Sfrp1, Nrg1, Tll1, Pdha2, Acta2, Lgr4, Npr3, Ep300, Mkln1, Prrx2, Nrp1, Col13a1, Itgb1, Npr1, Rapgef5, Shroom3, S100a1, Echs1, Cxcl12

Identifier: EMAPA:17333
Parent terms: is a heart septum; part of heart ventricle
Child terms with annotated genes: interventricular septum endocardial lining (6); interventricular septum cardiac muscle (17); interventricular septum membranous part (1); interventricular septum muscular part (10)
